GTPase complex
Rattus norvegicus, Gene Ontology annotations

A protein complex which is capable of GTPase activity.

Identifier: GO:1905360
Parent terms: is a catalytic complex
Child terms with annotated genes: heterotrimeric G-protein complex (36); Gtr1-Gtr2 GTPase complex (4)
Aspect: cellular component
Evidence codes: IEA electronic annotation; ISO sequence orthology

Genes annotated directly (5):
- Kras (KRAS proto-oncogene, GTPase): part of, IEA; ISO
- Hras (HRas proto-oncogene, GTPase): part of, ISO
- Rab3gap2 (RAB3 GTPase activating non-catalytic protein subunit 2): part of, ISO
- Sos1 (SOS Ras/Rac guanine nucleotide exchange factor 1): part of, IEA; ISO
- Rab3gap1 (RAB3 GTPase activating protein catalytic subunit 1): part of, ISO

Further genes annotated to more specific terms (40):
- ENSRNOG00000066938
- Gna11 (G protein subunit alpha 11)
- Gna12 (G protein subunit alpha 12)
- Gna13 (G protein subunit alpha 13)
- Gna14 (G protein subunit alpha 14)
- Gna15 (G protein subunit alpha 15)
- Gnai1 (G protein subunit alpha i1)
- Gnai2 (G protein subunit alpha i2)
- Gnai3 (G protein subunit alpha i3)
- Gnal (G protein subunit alpha L)
- Gnao1 (G protein subunit alpha o1)
- Gnaq (G protein subunit alpha q)
- Gnas (GNAS complex locus)
- Gnat1 (G protein subunit alpha transducin 1)
- Gnat2 (G protein subunit alpha transducin 2)
- Gnat3 (G protein subunit alpha transducin 3)
- Gnaz (G protein subunit alpha z)
- Gnb1 (G protein subunit beta 1)
- Gnb2 (G protein subunit beta 2)
- Gnb3 (G protein subunit beta 3)
- Gnb4 (G protein subunit beta 4)
- Gnb5 (G protein subunit beta 5)
- Gng10 (G protein subunit gamma 10)
- Gng11 (G protein subunit gamma 11)
- Gng12 (G protein subunit gamma 12)
- Gng13 (G protein subunit gamma 13)
- Gng14 (G protein subunit gamma 14)
- Gng2 (G protein subunit gamma 2)
- Gng3 (G protein subunit gamma 3)
- Gng4 (G protein subunit gamma 4)
- Gng5 (G protein subunit gamma 5)
- Gng7 (G protein subunit gamma 7)
- Gng8 (G protein subunit gamma 8)
- Gngt1 (G protein subunit gamma transducin 1)
- Gngt2 (G protein subunit gamma transducin 2)
- Gpr88 (G-protein coupled receptor 88)
- Rraga (Ras-related GTP binding A)
- Rragb (Ras-related GTP binding B)
- Rragc (Ras-related GTP binding C)
- Rragd (Ras-related GTP binding D)
